Organism: Homo sapiens
Source: Enrichr library huMAP
Set type: proteins that physically interact with the named protein or belong to its complex
Resource: http://proteincomplexes.org/

Genes (72):
- ATP5F1A (ATP synthase F1 subunit alpha)
- EBNA1BP2 (EBNA1 binding protein 2)
- EEF1A1 (eukaryotic translation elongation factor 1 alpha 1)
- EEF1G (eukaryotic translation elongation factor 1 gamma)
- EEF2 (eukaryotic translation elongation factor 2)
- FAU (FAU ubiquitin like and ribosomal protein S30 fusion)
- G3BP1 (G3BP stress granule assembly factor 1)
- HNRNPU (heterogeneous nuclear ribonucleoprotein U)
- IGF2BP1 (insulin like growth factor 2 mRNA binding protein 1)
- IGF2BP3 (insulin like growth factor 2 mRNA binding protein 3)
- NAP1L1 (nucleosome assembly protein 1 like 1)
- NOLC1 (nucleolar and coiled-body phosphoprotein 1)
- NOP58 (NOP58 ribonucleoprotein)
- NPM1 (nucleophosmin 1)
- PABPC1 (poly(A) binding protein cytoplasmic 1)
- PES1 (pescadillo ribosomal biogenesis factor 1)
- RPF2 (ribosome production factor 2 homolog)
- RPL10 (ribosomal protein L10)
- RPL10A (ribosomal protein L10a)
- RPL11 (ribosomal protein L11)
- RPL12 (ribosomal protein L12)
- RPL13 (ribosomal protein L13)
- RPL14 (ribosomal protein L14)
- RPL15 (ribosomal protein L15)
- RPL21 (ribosomal protein L21)
- RPL22 (ribosomal protein L22)
- RPL23A (ribosomal protein L23a)
- RPL26 (ribosomal protein L26)
- RPL26L1 (ribosomal protein L26 like 1)
- RPL27 (ribosomal protein L27)
- RPL27A (ribosomal protein L27a)
- RPL3 (ribosomal protein L3)
- RPL30 (ribosomal protein L30)
- RPL34 (ribosomal protein L34)
- RPL35 (ribosomal protein L35)
- RPL35A (ribosomal protein L35a)
- RPL36 (ribosomal protein L36)
- RPL36AL (ribosomal protein L36a like)
- RPL37 (ribosomal protein L37)
- RPL3L (ribosomal protein L3 like)
- RPL6 (ribosomal protein L6)
- RPL7 (ribosomal protein L7)
- RPL7A (ribosomal protein L7a)
- RPLP0 (ribosomal protein lateral stalk subunit P0)
- RPLP2 (ribosomal protein lateral stalk subunit P2)
- RPS12 (ribosomal protein S12)
- RPS13 (ribosomal protein S13)
- RPS14 (ribosomal protein S14)
- RPS15 (ribosomal protein S15)
- RPS15A (ribosomal protein S15a)
- RPS20 (ribosomal protein S20)
- RPS23 (ribosomal protein S23)
- RPS25 (ribosomal protein S25)
- RPS27 (ribosomal protein S27)
- RPS27A (ribosomal protein S27a)
- RPS3 (ribosomal protein S3)
- RPS3A (ribosomal protein S3A)
- RPS4X (ribosomal protein S4 X-linked)
- RPS5 (ribosomal protein S5)
- RPS7 (ribosomal protein S7)
- RPS8 (ribosomal protein S8)
- RPS9 (ribosomal protein S9)
- RPSA (ribosomal protein SA)
- RRBP1 (ribosome binding protein 1)
- SLC25A5 (solute carrier family 25 member 5)
- SLC25A6 (solute carrier family 25 member 6)
- SND1 (staphylococcal nuclease and tudor domain containing 1)
- SRP14 (signal recognition particle 14)
- SRPK1 (SRSF protein kinase 1)
- TSR1 (TSR1 ribosome maturation factor)
- TUFM (Tu translation elongation factor, mitochondrial)
- YBX1 (Y-box binding protein 1)

Gene list: RPL18
